# ATP transmembrane transporter activity

Organism: Drosophila melanogaster
Source: Gene Ontology annotations
Aspect: molecular function
Evidence codes: IBA biological aspect of ancestor

Enables the transfer of ATP, adenosine triphosphate, from one side of a membrane to the other.

Genes annotated directly (1):
- PMP34 (Peroxisomal Membrane Protein 34): enables, IBA

Further genes annotated to more specific terms (3):
Ant2, SCaMC, sesB

Identifier: GO:0005347
Parent terms: is a adenine nucleotide transmembrane transporter activity; is a purine ribonucleotide transmembrane transporter activity
Child terms with annotated genes: ATP:ADP antiporter activity (2); ATP:phosphate antiporter activity (1)
